# MP:0011019 abnormal adaptive thermogenesis

Organism: Mus musculus
Source: Enrichr library MGI Mammalian Phenotype 2017
Set type: genes associated with a phenotype

Genes (9):
G0s2, Trpv1, Arrdc3, Tk2, Cidea, Pnrc2, Acads, Timp3, Lrp6
